# WAY-631987

Organism: Homo sapiens
Source: Probes & Drugs

Targets (9):
- FBXO3 (F-box protein 3): biochemical pActivity 4.75
- HSP90AA1 (heat shock protein 90 alpha family class A member 1): biochemical pActivity 5.23
- L3MBTL1 (L3MBTL histone methyl-lysine binding protein 1): biochemical pActivity 4.95
- LEF: biochemical pActivity 4.9
- LMNA (lamin A/C): biochemical pActivity 4.5
- PF3D7_1443900: biochemical pActivity 5.05
- RORC (RAR related orphan receptor C): biochemical pActivity 6.38
- TP53 (tumor protein p53): biochemical pActivity 5.75
- TSHR (thyroid stimulating hormone receptor): biochemical pActivity 4.4
